Organism: Mus musculus
Source: miEAA, GO Annotations indirect mature

microRNAs (24):
mmu-let-7b-5p mmu-miR-122-5p mmu-miR-136-5p mmu-miR-148a-3p mmu-miR-15a-5p mmu-miR-181a-5p mmu-miR-1950 mmu-miR-22-3p mmu-miR-223-3p mmu-miR-324-3p mmu-miR-340-5p mmu-miR-3473c mmu-miR-425-5p mmu-miR-451a mmu-miR-466i-3p mmu-miR-494-3p mmu-miR-511-3p mmu-miR-5110 mmu-miR-541-5p mmu-miR-582-5p mmu-miR-590-3p mmu-miR-669f-3p mmu-miR-881-3p mmu-miR-9-5p

microRNA set: regulation of synapse maturation (GO:0090128)
